# ZNF133 (zinc finger protein 133)

Organism: Homo sapiens
Source: ChEA3 tissue library, urinary
Content: genes co-expressed with the factor in samples of this tissue

Co-expressed genes (300):
ZNF337, AGAP4, CCDC180, SDHAP1, RP11-574K11.31, RP11-252A24.2, PPP2R2D, SULT1A3, AF011889.5, ZNF596, JRK, ZNF839, CSPG4P10, ZNF550, C14orf93, RP4-777O23.3, ZFP90, RP11-295P9.13, ZNF518A, YPEL4, PARGP1, RP11-419C5.2, AGAP6, CROCCP2, AC002429.5,
RAB40A, BMS1P2, RP11-69H7.2, RP11-43F13.1, ZNF23, LRRC37BP1, THBS3, TPTE2P5, AC007875.2, GHRL, ZBTB32, FBXL13, RP11-301M17.1, TBC1D26, PRR13P2, MBL1P, MISFA, STRIP1, NUTM2B, AGAP5, ANOS2P, RP11-274B21.12, MRPS31P5, IDSP1, RP11-795F19.5,
TEN1-CDK3, ZNF140, VIPR2, CC2D2B, NFATC3, ENPP7P1, MRPL35P3, NKAPP1, ADAM20P1, RP11-497H16.7, RFPL1, FAM90A2P, BMS1P21, C20orf204, TRIOBP, AC009120.3, TAS2R12P, VDAC1P8, RP11-23J9.7, PFN1P4, RP11-508N22.9, RP1-283E3.4, NBPF1, KIAA1614, PFN1P8,
ZNF761, CTC-295J13.3, RP11-291L22.9, POLR1HASP, ARSLP1, HCG22, AC005779.2, AC016582.2, FAM231D, GPR162, OR2C3, KIF27, LA16C-306E5.2, RP11-697N18.3, FAM238A, OR52H2P, HCG27, DCUN1D2, ACYP2, BMS1P4, GPR79P, AC131097.4, RP11-402G3.3, RP11-303G3.6, ZNF154,
RP5-1173I20.1, ANTXRLP1, RP11-382B18.5, RP11-402G3.5, PARP4P3, LGALS9DP, TEX21P, PPP1R2P1, CHRNB2, AC130709.1, RP11-403P17.5, SUGT1, CTD-2313N18.7, PDPR, FAM90A12, CEP164P1, RP13-726E6.2, SIGLEC22P, ENPP7P4, RP11-236F9.2, RP11-369J21.13, RP11-403I13.9, RP11-848G14.2, DEFB109B, SERHL2,
SRP54-AS1, DEFB109D, BMS1P7, LINC01347, ZNF718, PFN1P6, ZNF705A, AC010547.9, ZNF727, PFN1P3, H3P4, KIZ, TRGV2, RP4-614O4.11, ZNF512, ZNF705EP, TPTEP1, CTD-2285G11.1, ZC3H12B, ALX3, RP11-98L12.2, HEATR4, RP11-458D21.5, RP11-407P15.1, HSFY2,
RP11-506K19.1, PKD1L3, GUSBP4, OR7E126P, RP11-505K9.4, RP11-885B4.2, CCDC192, RP11-77K12.5, PIK3R6, FAM86B1, GS1-259H13.13, TRIM17, TSSK2, DCP1A, RP11-206L10.8, RP5-937E21.8, SAPCD1, RP11-15H20.8, GLUD1P3, TRGV1, KCNK4, PGBD4P3, PHF24, RP11-231C14.6, XX-FW81066F1.2,
CYP4F25P, AGAP10P, OR5BK1P, AC092835.2, GOLGA8M, FAM184B, RP11-474N8.9, AP002884.2, RP11-244K5.6, NEURL4, RP11-58C22.1, RP11-586K12.13, KLRA1P, RSU1P3, SPTLC1P1, KDM8, AC007272.3, HLA-J, RP11-113D6.10, PDPK2P, SIGLEC16, CSPG4P11, GLUD1P2, BEND3P3, RP11-55J15.2,
RP11-404P21.9, POM121L9P, OR2A1, RP11-551L14.8, NUP210P3, EEF1DP7, KNOP1P1, AC005154.7, RP11-84A14.6, FAM187B2P, RP3-465N24.5, RP11-1221G12.2, CTXN2, RP11-12A20.11, AGAP9, NRN1L, MIPEPP3, RP11-193F5.4, RPL23AP51, PRSS51, RP11-495P10.10, RP11-266K4.1, RPSAP41, MAPKBP1, DEFB109A,
FAM91A3P, WASHC2FP, IFITM4P, RP11-403I13.4, TRBV27, RP11-274B21.13, LINC00431, HMGN2P28, RP11-1223D19.2, OR52V1P, UBE2Q2P16, RPS3AP34, RPL23AP34, AC090958.5, BLID, TSSK1B, INHCAP, FAM86HP, SPDYE18, RPL23AP53, RP11-403F21.4, SMURF2P1, EIF4ENIF1, AC018804.6, RP11-134G8.6,
RP11-727A23.8, OR5AH1P, BMS1P3, CYP2G1P, SUGT1P1, KCNIP2, RP11-844P9.2, CD99P1, AC055876.1, RP11-472I20.5, TDH, RP11-119D9.4, CTD-2666L21.1, CSNK1G1, RP11-343C2.9, RP1-302G2.5, AC023908.1, ZNF137P, LINC00674, RP11-12A20.13, GJA9, RP11-157L3.6, CCL27, RRN3P2, AC243587.1,
HMGN2P5, RP11-100G15.12, AC213203.1, ZCCHC18, ZBTB45P1, INCA1, OR7E12P, PGA5, RP11-73B2.6, NUTM2D, EEF1DP2, MBL3P, ZNRF2P2, RP11-123K3.4, AC006116.20, TTBK2, ADAMTS7P4, RP11-529I21.2, CSNK1A1P1, RPS10P2, RP11-763B22.3, MKRN3, H3-7, RP1-37E16.12, MRPS31P4
